# RNA surveillance

Organism: Dictyostelium discoideum
Source: Gene Ontology annotations
Aspect: biological process
Evidence codes: IEA electronic annotation

A process that identifies and degrades defective or aberrant RNAs.

Genes annotated directly (1):
- pelo (eukaryotic release factor 1 family protein): involved in, IEA

Further genes annotated to more specific terms (23):
DDB_G0292692, ints2, magoh, DDB_G0280285, capB, DDB_G0291310, ints4, DDB_G0271100, DDB_G0280251, DDB_G0291328, DDB_G0271832, exosc10, ints7, ints3, DDB_G0293614, ints11, DDB_G0279251, DDB_G0284053, DDB_G0271396, DDB_G0276783, ints1, ints9, ints6

Identifier: GO:0071025
Synonyms: aberrant RNA catabolic process; RNA quality control
Parent terms: is a RNA catabolic process
Child terms with annotated genes: nuclear RNA surveillance (23); tRNA surveillance (7)
